Abnormal cardiomyocyte morphology
Homo sapiens, Human Phenotype Ontology gene annotations

Any structural anomaly of cardiomyocytes, which are terminally differentiated muscle cells in the heart that are interconnected end to end by gap junctions, which allows coordinated contraction of heart tissue.

Identifier: HP:0031331
Synonyms: Abnormal cardiac muscle cell morphology
Parent terms: is a Abnormal heart morphology; is a Abnormal cell morphology
Child terms with annotated genes: Cardiomyocyte hypertrophy (11); Cardiomyocyte mitochondrial proliferation (3); Myocardial sarcomeric disarray (2); Perinuclear cardiomyocyte vacuolization (1)

Genes with this phenotype in their diseases (1):
- PNPLA2 (patatin like domain 2, triacylglycerol lipase): Primary triglyceride deposit cardiomyovasculopathy (ORPHA:565612, very frequent)

Further genes annotated to more specific terms (17):
RYR1, GYS1, DOLK, ALPK3, EMD, KLHL24, ACTN2, COA5, GYG1, VCL, TNNI3, TNNT2, LMOD2, CACNA1S, DSP, RPL3L, ACTC1
